Transcription factor: MYCN (MYCN proto-oncogene, bHLH transcription factor)
Species: Homo sapiens
Database: ChEA3, Enrichr query co-occurrence library
Content: the 300 genes that most often appear with the factor in gene lists submitted for enrichment analysis

Co-occurring genes (298):
MYC, AURKB, EGR1, SOX4, FOS, CCND1, SOX2, NCOA3, BHLHE40, PXDN, LRIG1, DLEC1, KIT, MYB, BCL11A, HOOK2, DUSP6, CCND2, SOX11, JUN, CXCR4, KLF4, CDKN1A, RRM2, ID2,
SGK1, LEF1, DUSP12, ETV4, PTP4A3, CHEK2, GATD3, FZD9, THBS1, ETV5, EPHA4, IGFBP2, TOP2A, HMGA2, FGFR2, FGFR1, DDIT4, SOCS2, RUNX1, CCN2, MKI67, TET1, CDK1, DDR2, ID1,
SFRP1, CXXC1, DNMT3B, GJA1, STMN1, CELSR1, PRDM1, SOX9, CCN1, TXNIP, TCF7L2, PDPK1, VCAN, ENC1, PBX1, NFIB, JARID2, RASL11B, BTG2, NOTCH1, ZFP36L1, LONP1, GATA3, SMAD7, SOCS3,
NFIA, TRIB2, MEIS1, SALL1, TUBB2B, NELL2, VEGFA, MYBL2, CXCL12, DNMT3A, PLPPR3, JAG1, SPRY4, BIRC5, TIMP3, APOE, ETS1, EGR2, MRTFA, SEMA6A, EFNB2, TGIF1, SERPINE2, FN1, MARCKSL1,
HOOK1, CADM1, CENPF, ATF3, VIM, GADD45G, AUTS2, COL1A1, CCNA2, FZR1, IGFBP5, BCL11B, CDH2, DPYSL2, PIK3R1, TBX3, EZH2, COL4A1, CA2, BACH2, TINAGL1, GLI2, KLF2, EGLN3, BMP7,
CDK6, IGFBP3, RUNX1T1, PHLDA1, SPARC, SHISA2, ID3, MAFB, PDGFRA, MEST, KDR, MECOM, FOXP1, CITED2, IRS2, PTCH1, EMP1, SMIM29, SLC2A3, GATA2, SPRY2, NR2F2, HMGA1, FGFR3, DUSP4,
LMNB1, PLPP3, MAF, MN1, WNT5A, MTSS1, NDRG1, NR4A1, PLK2, BCL2, TSC22D1, CDCA7, ELOVL6, TOX, CD9, NRP1, NCAM1, IGF1, CD24, NR4A2, EPAS1, STAT3, HHAT, LOXL2, CCNB2,
RND3, VSIG2, ETV1, SULF2, LPAR1, CXCL10, CDKN1C, ARL4C, FSCN1, SERPINB8, UHRF1, NREP, FZD7, KLF6, FABP5P1, EGFR, RCOR2, MET, MPPED2, ALPL, MYCL, ACKR3, PTPRD, SLC2A1, JUNB,
IGF2BP1, DPYSL3, PSAT1, FOXO1, BCAT1, COL5A1, UBE2C, MEIS2, MCM7, KIF26B, IRS1, CCNE1, ZEB2, ABCA1, ZBTB16, RHOB, TRIB1, HEY1, HELLS, CSRP2, GLDC, IGF1R, BCL6, KIF5C, GADD45A,
AXIN2, KLF5, SATB1, DUSP5, NTRK2, ESR1, SOAT2, SALL4, TGFBI, CYP1B1, EPHA2, BMP2, ATP1B1, MITF, INHBB, ECT2, MMP2, ZIC3, CCNB1, ZFP36, TNC, ANK3, LRCH4, RGMA, INHBA,
BASP1, SLC7A5, PROM1, HEY2, DLL1, CHD6, ZNF462, CDC20, ANK1, MARCKS, CKB, KLF9, SERPINE1, TGFB2, E2F1, COLEC11, PODXL, IRX3, ITGA6, SPRY1, ELMO1, EFNA2, AKAP12, TNS3, F2R,
DTL, CNTN1, HMGB2, IRF1, FANCA, ARID5B, FST, RGS2, CD44, TRIM71, TFRC, SLC25A21, IER3, CHD7, PITRM1, PLXNA2, COL3A1, PIGU, CDH11, LPL, TCF7L1, PBK, TLE4
